# Profound Sensorineural Hearing Impairment

Organism: Homo sapiens
Source: Harmonizome dataset DisGeNET Gene-Disease Associations
Set type: disease
Association: gene-disease associations curated from genetic association studies
Measurement: genetic association by data aggregation from genome-wide association and other genetic association studies

Complete loss of hearing related to a sensorineural defect. (Human Phenotype Ontology, HP_0011476)

Genes (10):
- CIB2 (calcium and integrin binding family member 2)
- COCH (cochlin)
- FGF3 (fibroblast growth factor 3)
- KCNE1 (potassium voltage-gated channel subfamily E regulatory subunit 1)
- KCNQ1 (potassium voltage-gated channel subfamily Q member 1)
- MYO15A (myosin XVA)
- PEX6 (peroxisomal biogenesis factor 6)
- RDX (radixin)
- TBC1D24 (TBC1 domain family member 24)
- TRIOBP (TRIO and F-actin binding protein)

Link: https://www.disgenet.org/browser/0/1/0/C4023338
